SPIB (Spi-B transcription factor)
Homo sapiens, ChEA3 tissue library, fibroblast

Content: genes co-expressed with the factor in samples of this tissue

Co-expressed genes (300):
ZNF556 TUBD1 ANKRD30B E2F3P2 NCKAP1L GTF2IRD2 KIF6 ZNF383 TSPAN10 SLC24A4 NPHP1 LAIR1 FKRP ADGRD2 SLC28A2 EFCAB12 NUGGC CHAF1B AC111200.2 ADGRF1 ZNF8 TMEM266 CCDC24 C5AR2 ODAD1
DDX25 CACNG8 DAND5 ZNF835 ZNF500 ATG16L2 NMNAT1 DNAL1 MRPS17P1 TMEM120B ZNF382 SLC1A6 MARCKSL1P2 CATSPERG ZFR2 ACOXL RP11-566K19.12 ODAPH OR51E2 DACT3 SIAE RASGRP3 MPV17L LASP1NB GPR137C
CCL16 PCDHGB8P FGD2 HAMP TTI2 SYAP1 H4C1 AC098614.2 ASRGL1 RPS6KA5 ARGFXP1 ZNF781 TCF23 ZNF713 CD6 NPAP1P3 ZNF3 SHF NKAP ZNF90P3 LNX2 DDX19A LGR6 ZSCAN5A C20orf144
SULT1C2 SLC16A10 ZNF273 ST8SIA1 AZU1 KIAA0586 H2BC15 SYTL1 CTD-2369P2.10 H2BC3 ACSF2 PEX26 INMT GPR4 ZNF674 RDH13 PLPP2 H4C9 SLC25A45 PSPN PLIN5 PLA2G4D SLC11A1 HEMK1 RP11-570L14.1
CA5A AL354828.1 RP13-198D9.4 U91328.2 NOX5 SPN ZGLP1 ANKRD62 DBP IGSF6 WDR31 AP005901.1 GREB1 RP11-586D19.1 H4C16 XYLT2 GGA1 H4C8 H4C13 DRC8 HINFP RP11-270M14.1 SPIRE2 VENTX TMEM130
ICA1L ELAPOR1 ANKS4B NCMAP ATP5PD PRRG4 H2AC12 DAGLB MSH5 FAM227A NAIF1 BNIP3P28 H4C5 ISCA1 SLC52A1 NOTCH4 RTCA AC110926.4 CIITA PKD1L2 SLC35E3 RP11-229P13.2 RP11-231P20.6 GSTO2 ARGFX
VTI1A RP5-859M6.1 ALDH8A1 CDC20B H3C13 BRIX1 TEDDM1 OSBPL10 IKZF3 ZBTB25 TAF8 NWD1 TMEM145 TSLIG3C INPP5B CTD-2521M24.4 CYP4F3 AMT ZNF844 KIAA2012 SCLY GMFG OR7D2 BORCS8 NLRP8
GOLGA8R IDO2 C2orf81 H4C2 H2AC7 UQCRHL ZNF969P H4C11 AQP6 AKIP1 S1PR3 ANGPT2 NIBAN3 SLC15A1 CEP112 NOS1 HCAR1 CYP1A2 ZNF347 GABPB2 ZNF506 GEMIN6 ZNF793 YEATS2 BRI3BP
MAPK12 GGT6 CLDN16 SEC22A KY TMPRSS3 C5AR1 AC016712.1 RAB37 MATCAP2 TXK KCNA7 CTC-281F24.3 ZBTB8B H3P4 PTCH2 EHMT1 ZNF623 RP11-809N15.3 TVP23C A1BG H2BC11 CCDC30 SCAND2P PLCD4
CNKSR3 C3orf70 DCDC1 ZNF277 TRIM73 TLCD3B SLC37A2 DNAI4 PLEKHD1 KLRD1 SLC29A4 DHODH ZNF431 PAAF1 YWHAQP5 MUC21 PGPEP1 AARD KIN FBXO48 TDRD12 CD84 ZNF587 AACS ZNF665
FAM221A MANSC1 H2AC15 HS3ST2 NPFFR1 FRRS1L CCL28 ZFP14 GSDMA CDC5L HMGB1P39 CNR2 ZNF726 RP11-382D8.5 STAG3L5P STMND1 DPP9 ATP7A ADGRE2 AC092933.4 AC019109.1 RP11-804M7.1 LILRA5 RP11-307A17.2 CRX
RP11-44D5.1 NR5A2 LAT CCDC27 RP11-333E13.4 H4C15 TRIM16L SLC5A5 CLEC7A FCAR SVOP RNF125 H2AC4 SCIMP USE1 ZNF891 KCNMB4 RAB29 ANKZF1 MAP4K1 HSPE1P10 CFAP92 SLC25A16 UGT1A1 RP11-260N14.1
